Transcription factor: ZNF460 (zinc finger protein 460)
Species: Homo sapiens
Database: ChEA3 tissue library, urinary
Content: genes co-expressed with the factor in samples of this tissue

Co-expressed genes (300):
ZNF543, BIRC6, MGA, ZNF805, ALMS1, ZNF407, CEP192, SMG1P3, GDAP2, ZNF81, CEP350, ZNF417, MON2, MCM9, HELZ, NF1, ZBTB37, DICER1, RNF169, ZNF451, TYRO3P, GJA1P1, PCNX1, THADA, TULP4,
USP34, SMG1P1, RP11-177N22.2, OMG, CTD-2566J3.2, DOP1A, RC3H1, AP004290.1, SMG1, RP11-160A9.3, KMT2C, NHLRC2, SMCHD1, CPLANE1, RAD51B, UBR2, RELCH, ZFYVE26, MLH3, DST, ZNF780A, MYCBP2, RP11-705C15.2, TASOR2, ZNF507,
RP11-176H8.1, ZNF780B, ZNF772, RBM22P4, ZNF573, REV3L, VPS13C, ZNF587B, RICTOR, RP11-491H9.4, ARID2, FBXL4, PARP8, WDR7, XPO4, VPS13D, GPATCH2L, STXBP5, ZNF221, ATAD2B, LCOR, USP45, TET2, RBM15, ERCC6L2,
RP11-329J18.4, USP15, SPG11, ZNF75D, PIKFYVE, NUDT19P4, PLCG2, ATG2B, ASCC3, LINS1, ZNF736, KDM5A, VPS8, DENND4A, BPTF, HEATR5B, UBR4, ZNF292, ERCC6, VPS13B, AP004289.1, HECTD1, TOGARAM1, INTS6, RP11-631M21.7,
TAOK1, SMG1P4, COX5BP3, ZNF808, RP11-351O1.4, SLC2A3P4, PUS7L, VCPIP1, ATR, AP004289.2, ZZEF1, ZBTB40, RAPGEF6, RGPD8, MED13L, TAS2R64P, PRR14L, ZNF790, ZMYM2, MACF1, BRWD3, ZNF224, RP11-274B21.1, NIP7P3, TAS2R15P,
CLASP2, RBM12B, AKAP11, AC003989.4, GOLGA3, AQR, TIGD1, ZNF235, TNPO1P1, ZNF484, ZNF264, DGKE, PSMD10P1, ASH1L, LIMD1, KRT18P31, ZNF586, RP11-390P2.2, ZBED6, RIF1, ZNF236, ZNF792, RP11-474L11.5, RP4-620E11.4, PGAP1,
SETX, GPR22, RP11-5N19.3, TAS2R30, SCAF11, CRYBG3, ZNF652, RAB11FIP1P1, ZNF107, AC083875.2, LNPEP, FNIP1, RP11-491H9.3, RP11-235P11.1, AC002543.2, RP11-393I2.2, RP11-1023L17.1, RREB1, HERC1, SYDE2, RP11-123N4.4, CCDC144BP, NRBF2P5, DMXL1, NIN,
ZFP30, ZNF529, RP11-75A9.3, SMG1P5, ZNF544, NDUFA8P1, ZNF207, RP11-8L18.3, PRH2, KMT2A, SLX4IP, ZNF551, RP11-17E4.1, BNIP3P42, RP11-420A21.1, RALGAPA1, CHD9, UBR1, RP11-74D7.1, PFN1P2, FRYL, DDX18P5, DMXL2, GNL3L, RLIM,
MDN1, RP11-473O4.1, ZNF8-ERVK3-1, LONP2, RP11-22B10.3, RP11-46I1.2, CTC-527H23.1, RP11-526K21.2, PHF3, ELK4, USP31, TNRC6B, INO80D, CTD-2381F24.1, AGO2, ZFX, TPP2, RP5-1163L11.2, ALOX12P2, GS1-124K5.2, RANBP2, RNF11P2, MAP3K2, ATXN1, POU5F1P5,
ZNF75BP, SPICE1, PANK3, BRAF, ESR2, CDK12, NOTCH2NLA, GAN, AFG2A, UBR5, ARAP2, NUFIP2, RP11-673D15.7, RP11-793H13.12, RNF217, FAM135A, LPP, AKAP13, APC, BLTP1, DYNC1H1, KNOP1P2, NPAT, POMK, WDFY3,
SCGB2B3P, PHIP, ZNF776, DIP2C-AS1, DIP2B, RPL7P49, SLC30A7, ZNF121, GAPDHP42, HNRNPRP1, ZNF800, RANBP17, TAS2R13, MCC, RP11-124L9.1, BCAS3, FBXO38, CTB-20D2.1, SBNO1, RP11-453N18.1, INSYN2A, ALG10B, POU5F2, STON2, PIK3C3,
TAF1, CTD-2062A1.2, RP11-56B16.1, DDHD1, MKLN1, ZNF525, POU2F1, RP11-406H23.5, RP11-278C7.2, KIAA1671, LRBA, MCPH1, ZNF234, ZNF611, CLOCK, ZNF546, LRRC37A2, ZNF254, SIDT1, EIF4BP5, UBE2CP1, EVI5, ZNF708, ZNF284, CDC42EP3P1
